# Mesenchymal cell, Uterus, High-grade serous carcinoma of uterine adnexa

Organism: Homo sapiens
Source: CellMarker 2.0
Tissue: Uterus
Condition: High-grade serous carcinoma of uterine adnexa

Marker genes (1):
- VIM (vimentin): experiment (PMID 32514162)

Cell Ontology: CL:0008019
Papers: Low junctional adhesion molecule-A expression is associated with an epithelial to mesenchymal transition and poorer outcomes in high-grade serous carcinoma of uterine adnexa. Modern pathology : an official journal of the United States and Canadian Academy 2020 (PMID 32514162)
